Organism: Homo sapiens
Source: Enrichr library Elsevier Pathway Collection
Set type: genes taking part in a curated pathway
Resource: http://www.transgene.ru/disease-pathways/

Genes (24):
- SHANK3 (SH3 and multiple ankyrin repeat domains 3)
- FOXP1 (forkhead box P1)
- AVP (arginine vasopressin)
- AUTS2 (activator of transcription and developmental regulator AUTS2)
- HTR2A (5-hydroxytryptamine receptor 2A)
- AP1S2 (adaptor related protein complex 1 subunit sigma 2)
- HTR1A (5-hydroxytryptamine receptor 1A)
- GSK3B (glycogen synthase kinase 3 beta)
- ATP2B2 (ATPase plasma membrane Ca2+ transporting 2)
- CNTNAP2 (contactin associated protein 2)
- MECP2 (methyl-CpG binding protein 2)
- FOXP2 (forkhead box P2)
- DRD2 (dopamine receptor D2)
- TGFB1 (transforming growth factor beta 1)
- OXT (oxytocin/neurophysin I prepropeptide)
- UBE3A (ubiquitin protein ligase E3A)
- SCT (secretin)
- SLC6A4 (solute carrier family 6 member 4)
- CNR1 (cannabinoid receptor 1)
- NLGN3 (neuroligin 3)
- DIAPH3 (diaphanous related formin 3)
- BDNF (brain derived neurotrophic factor)
- CDKL5 (cyclin dependent kinase like 5)
- IL6 (interleukin 6)

Set: Proteins Involved in Autistic Disorder
